Organism: Homo sapiens
Source: Harmonizome dataset GeneRIF Biological Term Annotations
Set type: biological term
Association: gene-biological term associations from literature-supported statements describing functions of genes
Measurement: association by literature curation

Genes (928):
AAAS, ABCA1, ABCA4, ABCB1, ABCB11, ABCB4, ABCC10, ABCC2, ABCC6, ABCG1, ABCG2, ACAD9, ACADSB, ACE, ACE2, ACP5, ACTA2, ACTC1, ADAMTS13, ADIPOQ, ADIPOR2, ADM, ADM2, ADORA2A, ADRA1A,
ADRB1, ADRB2, AFP, AGER, AGT, AGTR1, AGTR2, AHSG, AICDA, AIMP1, AKR1B1, AKT1, ALB, ALDH1A1, ALDH2, ALDH5A1, ALDH7A1, ALDOB, ALMS1, ALS2, AMPD1, ANG, ANGPT1, ANGPT2, ANGPTL2,
ANK2, ANXA1, ANXA5, APC, APEX1, APH1B, APLN, APOA1, APOA5, APOE, APOH, APOL1, APP, APTX, AQP7, AR, AREG, ARG1, ARG2, ATF3, ATM, ATP13A2, ATP2B2, ATP4B, ATP5PF,
ATP6AP2, ATP6V1H, ATP7B, ATRX, ATXN3, ATXN7, AURKB, AVP, AXL, B2M, BASP1, BAX, BBC3, BCL2, BCL2L1, BDNF, BECN1, BEST1, BHLHE23, BIRC3, BIRC5, BMP4, BMPR2, BRCA1, BRCA2,
BSG, C3, C4B, C5, C5AR1, C9orf72, CA9, CACNA1A, CACNA1C, CACNA1D, CALCA, CAMK2D, CAMK2G, CAPN2, CAPNS1, CASP14, CASP3, CASP6, CASR, CAT, CAV1, CAV3, CAVIN4, CCL2, CCL3,
CCL4, CCN2, CCNT1, CCR5, CD14, CD160, CD163, CD209, CD22, CD244, CD247, CD274, CD28, CD34, CD36, CD38, CD4, CD40, CD40LG, CD44, CD48, CD82, CDH1, CDH5, CDHR1,
CDK16, CDK5, CDK9, CDKAL1, CDKN1A, CDKN2A, CDKN2B, CEBPA, CEL, CEP41, CFH, CFTR, CHD7, CHD8, CHGA, CHGB, CHI3L1, CHRM2, CHRM3, CHRNA7, CLCN1, CLDN11, CLDN7, CLIC4, CLN3,
CLOCK, CLRN1, CLU, CNGA3, CNGB3, CNN1, COCH, COL4A3, COMT, CP, CPLX2, CPT1A, CPT2, CREB1, CREM, CRH, CRIPTO, CRP, CRTC1, CS, CSF1R, CSF2RA, CSF3, CSNK2B, CST3,
CTC1, CTF1, CTLA4, CTNNB1, CTNND1, CTSB, CTSD, CUBN, CX3CL1, CX3CR1, CXADR, CXCL10, CXCL11, CXCL8, CXCL9, CYBA, CYBB, CYP11B1, CYP11B2, CYP19A1, CYP2C19, CYP2C9, CYP2D6, CYP2E1, CYP3A4,
CYP3A5, DBH, DBI, DBNL, DCN, DCTN1, DDAH1, DDAH2, DFFB, DIABLO, DKK1, DLX3, DMD, DNM1L, DPP4, DRD1, DRD2, DRD5, DUOX2, DUSP1, DYNLT2, E2F1, ECEL1, EDIL3, EDN1,
EDNRA, EDNRB, EGFR, EGR2, EIF2AK3, ELANE, ELN, ENG, ENHO, ENPP1, ENPP2, EP300, EPO, ERBB2, ERVW-1, ESPN, ESR1, ESR2, ETFB, EXOC6, EZH2, EZR, F2, F2RL1, F5,
FAAH, FABP1, FABP3, FABP4, FANCD2, FANCG, FAS, FASLG, FBP1, FCGR2B, FCGR3A, FCRL3, FERMT3, FFAR1, FGB, FGF21, FGF23, FGFR1, FGFR2, FGG, FIS1, FKBP5, FLG, FLT1, FMO3,
FMR1, FOXC1, FOXL2, FOXO1, FOXP3, FOXQ1, FSHB, FST, FUS, FXN, FZR1, G6PC3, G6PD, GABBR1, GABRA4, GABRB3, GABRD, GABRG2, GAD1, GADD45A, GALT, GAS6, GATA3, GATA6, GBA1,
GBP1, GC, GCG, GCK, GDAP1, GDF15, GDF2, GDNF, GGCX, GH1, GHRL, GJB2, GLI2, GLO1, GLP1R, GLRX, GNAQ, GNB3, GNMT, GOLPH3, GPC3, GPT, GPX3, GREM1, GRHL3,
GRIN1, GRIN3B, GRK2, GRM2, GRM3, GRM6, GRN, GSK3B, GSN, GSTA4, GSTP1, GSTZ1, GUCA1A, GUCY1B1, GUCY2D, H19, HAMP, HAVCR1, HAVCR2, HBEGF, HCN4, HDL3, HFE, HGF, HHEX,
HIF1A, HIGD1A, HIP1R, HIPK2, HK2, HLA-B, HLA-DQA1, HLA-DQB1, HLA-DRB1, HMGA2, HMGB1, HMOX1, HMX2, HMX3, HNF1A, HNF1B, HNF4A, HNRNPD, HOXA9, HP, HPRT1, HSD17B10, HSP90B1, HSPA12B, HSPA1A,
HSPA5, HSPD1, HTR1A, HTR2A, HTRA2, HTT, IAPP, ICAM1, ICOS, IDE, IFNA1, IFNB1, IFNG, IGF1, IGF1R, IGF2BP2, IGFBP1, IGFBP3, IK, IKBKB, IL10, IL13, IL17A, IL17RA, IL18,
IL18BP, IL1B, IL1R1, IL1RN, IL23A, IL33R, IL4, IL6, IL6R, ILK, IMMT, INHBA, INS, INSL3, IRF1, IRS1, ITGAV, ITGB3, ITGB4, ITGB6, ITLN1, ITM2B, JAK2, JUN, JUNB,
KARS1, KCNA1, KCNA3, KCNH2, KCNH3, KCNJ10, KCNJ11, KCNMA1, KCNN3, KCNN4, KCNQ1, KCNQ2, KDR, KERA, KIF1C, KIFAP3, KL, KLF2, KLK1, KLK7, KLRG1, KLRK1, LAMA2, LAMB2, LBP,
LCK, LCMT1, LCN2, LDLR, LEP, LEPR, LETMD1, LGALS3, LGALS9, LIAS, LIG4, LMNA, LMTK2, LOX, LPA, LRBA, LRP2, LRRK2, LSAMP, LUM, LYRM1, LYZ, LZTFL1, MAFA, MAOA,
MAOB, MAP2, MAP2K2, MAP3K14, MAP4K4, MAPK1, MAPK14, MAPK3, MAPK7, MAPK8, MAPRE1, MAPT, MARCHF5, MBL2, MC4R, MCOLN1, MCPH1, MDK, MECP2, MEGF10, MEOX2, MERTK, MET, MFF, MGLL,
MGP, MIF, MIR1-1, MIR125B1, MIR126, MIR149, MIR21, MIR499A, MIR96, MLC1, MMP1, MMP2, MMP3, MMP7, MMP9, MMUT, MPO, MS4A1, MSH2, MSN, MT-ATP6, MT-CO1, MT-ND5, MT-TI, MT-TL1,
MT1A, MTHFD1, MTHFR, MTIF3, MTNR1B, MTOR, MTRFR, MTTP, MUC16, MYBPC2, MYBPC3, MYD88, MYH9, MYL2, MYO18B, MYO7A, MYOC, MYOD1, MYOT, NAMPT, NDUFS1, NDUFS4, NEUROD1, NEWENTRY, NF1,
NFE2L2, NFKB1, NFKBIA, NGF, NGFR, NKX2-1, NLRP3, NLRP6, NME1, NMNAT1, NOD2, NOP56, NOS1, NOS2, NOS3, NOTCH2, NOTCH4, NOX1, NOX4, NPC1L1, NPHP1, NPM1, NPPA, NPPB, NPPC,
NPR2, NPR3, NPY, NR3C1, NR3C2, NR4A2, NR5A1, NRGN, NRP1, NTRK2, NUCB1, NUDT1, NYX, OAT, OCLN, OCRL, OFD1, OGG1, OGT, OLIG2, OLR1, OPA1, ORM1, OTX2, OXT,
P2RX4, P2RY12, PAEP, PAPPA, PARP1, PAX2, PAX3, PAX4, PCDH15, PCDH19, PCLO, PDCD1, PDCD1LG2, PDE4D, PDE5A, PDHX, PDIA2, PDX1, PECAM1, PER3, PF4, PGF, PGR, PHB1, PHEX,
PHOX2B, PI3, PID1, PINK1, PJVK, PKD1, PLA2G2A, PLA2G7, PLK1, PLTP, PMAIP1, PMM2, PNPLA2, POLG, POMC, PON1, PON2, POT1, POU4F3, PPARA, PPARG, PPARGC1A, PPP1CA, PPP2R1A, PPP2R2B,
PPP3CB, PPP4C, PPRC1, PQBP1, PRDM1, PRDX1, PRKAA1, PRKAB1, PRKACA, PRKCB, PRKN, PRNP, PROC, PROCR, PROM1, PRPF8, PRPH2, PSEN1, PSEN2, PSMB4, PSMC1, PSMC5, PSMD10, PSMD8, PTAFR,
PTGER4, PTGES2, PTGS2, PTH, PTPN11, PTPRQ, PTX3, PVALB, RAB11A, RAB9A, RAC1, RAF1, RAP1B, RAPGEF3, RASAL1, RB1, RB1CC1, RBP1, RBP3, RBP4, RCAN1, RDX, RECQL4, REG1A, RELA,
RELN, RET, RETN, RHOA, RIGI, RNASE3, ROCK1, ROCK2, RP1, RP2, RPE65, RS1, RUNX1, RYR2, S100A1, S100A4, S100A6, S100A8, S100A9, S100B, S1PR2, SACS, SCAF11, SCGB1A1, SCN1A,
SCN5A, SCYL1, SDHA, SELE, SELP, SENP1, SERPINC1, SERPIND1, SERPINE1, SERPINF1, SFN, SFTPD, SGCE, SGMS1, SHC1, SHH, SIRT1, SIRT3, SIRT6, SIVA1, SKI, SKIL, SLC10A2, SLC16A7, SLC17A8,
SLC1A3, SLC22A12, SLC25A14, SLC25A15, SLC25A4, SLC26A4, SLC30A8, SLC5A1, SLC6A4, SLC8A1, SLC9A1, SLPI, SMAD2, SMAD4, SMR3A, SNCA, SNX1, SOCS1, SOCS3, SOD1, SOD2, SOD3, SORCS1, SORT1, SOS1,
SOX10, SOX3, SPINK5, SPP1, SPTBN2, SPTLC1, SRA1, SREBF1, SRF, SST, ST3GAL5, STAT1, STAT3, STAT5A, STAT5B, STEAP4, STK10, STX5, STXBP1, STXBP2, SUMO1, SYP, TAC1, TAC3, TACR3,
TACSTD2, TAFAZZIN, TARDBP, TBC1D24, TBX21, TBXA2R, TCAP, TCF7L2, TERT, TF, TFAM, TFF2, TFRC, TGFA, TGFB1, TGFB3, TGM2, TH, THAP1, THBD, THBS2, THPO, TICAM1, TIMP1, TLR1,
TLR2, TLR4, TLR9, TMEM126A, TNF, TNFRSF10B, TNFRSF11B, TNFRSF1A, TNFRSF1B, TNFRSF6B, TNFSF11, TNFSF12, TNFSF13, TNFSF13B, TNNI1, TNNI3, TNNT2, TNPO1, TOR1A, TOR2A, TP53, TP53BP2, TP73, TPH2, TPI1,
TPM1, TPO, TRAF3IP2, TRAP1, TREM1, TREX1, TRIM22, TRL-AAG2-1, TRPC3, TRPC6, TRPM1, TSC1, TSC2, TSFM, TSHB, TSHR, TTBK1, TTR, TUBB3, TULP1, TWNK, TXNIP, TXNRD1, TYK2, UBAP1,
UBD, UCN, UCP2, UGCG, ULBP2, UMOD, VCAM1, VCP, VDAC1, VDR, VEGFA, VHL, VIM, VMA21, VPS33B, VWF, WAS, WNT1, WNT3A, WRN, WT1, XIAP, XRCC2, YARS1, YBX1,
YWHAQ, ZNF804A, ZYX

Set: dysfunction
